Organism: Schizosaccharomyces pombe
Source: PomBase single-locus phenotype annotations

Genes whose perturbation gives this phenotype (7):
- cdc10 (DNA-binding transcription factor, MBF transcription factor complex subunit Cdc10): cdc10+ (wild_type, Overexpression, Flow cytometry data) PMID:14648198
- cig1 (G1/S-specific B-type cyclin Cig1): cig1delta (deletion, Flow cytometry data) PMID:30640914
- crs1 (cyclin Crs1): crs1delta (deletion, Flow cytometry data) PMID:30640914
- mek1 (meiosis-specific serine/threonine protein kinase): mek1-KD (amino_acid_mutation, Not assayed or wild type, Flow cytometry data) PMID:21084840; mek1delta (deletion, Flow cytometry data) PMID:21084840
- rep2 (transcriptional activator MBF subunit Rep2): rep2delta (deletion, Flow cytometry data) PMID:14648198
- res1 (MBF transcription factor complex subunit Res1): res1delta (deletion, Flow cytometry data) PMID:14648198; res1+ (wild_type, Overexpression, Flow cytometry data) PMID:14648198
- res2 (MBF transcription factor complex subunit Res2): res2+ (wild_type, Overexpression, Flow cytometry data) PMID:14648198

Phenotype: normal onset of premeiotic DNA replication
A cellular process phenotype in which premeiotic DNA replication begins at the normal (i.e. indistinguishable from wild type) time relative to other cell cycle events.
Identifier: FYPO:0005650
Parent terms: is a normal cellular process during meiotic cell cycle
